D-lysine 5,6-aminomutase activity
Rattus norvegicus, Gene Ontology annotations

Catalysis of the reaction: D-lysine = (2R,5S)-2,5-diaminohexanoate and (3S)-3,6-diaminohexanoate = (3S,5S)-3,5-diaminohexanoate.

Identifier: GO:0047826
Parent terms: is a intramolecular aminotransferase activity
Aspect: molecular function
Evidence codes: IBA biological aspect of ancestor; ISO sequence orthology; ISS sequence or structural similarity

Genes annotated directly (1):
- Tmem86b (transmembrane protein 86B): enables, ISS; IBA; ISO
